Set: Response To Metal Ions R-HSA-5660526
Species: Homo sapiens
Database: Enrichr library Reactome 2022
Set type: genes taking part in a curated pathway
Resource: https://reactome.org/download-data

Genes (14):
- CSRP1 (cysteine and glycine rich protein 1)
- MT1A (metallothionein 1A)
- MT1B (metallothionein 1B)
- MT1E (metallothionein 1E)
- MT1F (metallothionein 1F)
- MT1G (metallothionein 1G)
- MT1H (metallothionein 1H)
- MT1M (metallothionein 1M)
- MT1X (metallothionein 1X)
- MT2A (metallothionein 2A)
- MT3 (metallothionein 3)
- MT4 (metallothionein 4)
- PKMYT1 (protein kinase, membrane associated tyrosine/threonine 1)
- SNCB (synuclein beta)
